Organism: Sus scrofa
Source: Gene Ontology annotations
Aspect: biological process
Evidence codes: IEA electronic annotation

Genes annotated directly (1):
- NPR2 (natriuretic peptide receptor 2): involved in, IEA

GO term: activation of meiosis involved in egg activation
Any process that starts the inactive process of meiosis in an egg after the egg has been fertilized or physiologically activated. Eggs generally arrest in meiosis and complete the process after activation.
Identifier: GO:0060466
Synonyms: resumption of meiosis involved in egg activation
Parent terms: is a activation of meiosis; part of egg activation
